Gene set: GOBP_ACETYL_COA_METABOLIC_PROCESS
Species: Homo sapiens
Database: MSigDB 2026.2.Hs, GO biological process
Description: acetyl-CoA metabolic process
Exact source: GO:0006084

Members (36):
- ACACA (acetyl-CoA carboxylase alpha)
- ACACB (acetyl-CoA carboxylase beta)
- ACAT1 (acetyl-CoA acetyltransferase 1)
- ACLY (ATP citrate lyase)
- ACOT12 (acyl-CoA thioesterase 12)
- ACSS1 (acyl-CoA synthetase short chain family member 1)
- ACSS2 (acyl-CoA synthetase short chain family member 2)
- BCKDK (branched chain keto acid dehydrogenase kinase)
- DIP2A (DIP2 acetate--CoA ligase A)
- DLAT (dihydrolipoamide S-acetyltransferase)
- DLD (dihydrolipoamide dehydrogenase)
- FASN (fatty acid synthase)
- HMGCR (3-hydroxy-3-methylglutaryl-CoA reductase)
- HMGCS1 (3-hydroxy-3-methylglutaryl-CoA synthase 1)
- HMGCS2 (3-hydroxy-3-methylglutaryl-CoA synthase 2)
- MLYCD (malonyl-CoA decarboxylase)
- MVD (mevalonate diphosphate decarboxylase)
- MVK (mevalonate kinase)
- NME1 (NME/NM23 nucleoside diphosphate kinase 1)
- NUDT7 (nudix hydrolase 7)
- NUDT8 (nudix hydrolase 8)
- PDHA1 (pyruvate dehydrogenase E1 subunit alpha 1)
- PDHA2 (pyruvate dehydrogenase E1 subunit alpha 2)
- PDHB (pyruvate dehydrogenase E1 subunit beta)
- PDHX (pyruvate dehydrogenase complex component X)
- PDK1 (pyruvate dehydrogenase kinase 1)
- PDK2 (pyruvate dehydrogenase kinase 2)
- PDK3 (pyruvate dehydrogenase kinase 3)
- PDK4 (pyruvate dehydrogenase kinase 4)
- PDP1 (pyruvate dehydrogenase phosphatase catalytic subunit 1)
- PDPR (pyruvate dehydrogenase phosphatase regulatory subunit)
- PGK1 (phosphoglycerate kinase 1)
- PMVK (phosphomevalonate kinase)
- PPCS (phosphopantothenoylcysteine synthetase)
- SIRT4 (sirtuin 4)
- TPK1 (thiamin pyrophosphokinase 1)
